# dorsal aorta morphogenesis

Organism: Danio rerio
Source: FishEnrichr library Phenotype GeneRIF Predicted zscore
Set type: genes predicted for the term from their co-expression with genes already linked to it

Genes (96):
ednraa, ahr2, acvrl1, pdgfrb, mcamb, cav1, fhl1b, mmp14a, esama, hes1, tbx18, sele, mafba, ctsk, itgb1a, piezo1, spry4, egfra, mvp, cdh5, cnn2, epas1b, tgfb1a, egr1, myo1cb,
cyp26b1, snx5, fosl2, kdr, ltbp3, kdrl, notch2, wt1a, vclb, rhoua, csrp1a, fzd2, urp1, gna12a, timp2a, fn1a, mmp15a, jdp2b, flt1, plod1a, foxc1b, sox18, aqp1a.1, angptl2b, myo1ea,
pkd2, msna, cxcl18b, tmem88a, tgfb3, col12a1b, ptges, dysf, egfl7, cavin1b, sparc, ccdc80, dusp6, serpine1, creb3l2, macf1a, kank2, gas6, trpv4, klf6a, etsrp, heg1, il6st, notch1b, socs3a,
mmp2, tie1, dpt, mdka, hspa12b, igf2b, flt4, tnfrsf1a, foxc1a, dll4, smad1, fn1b, add3a, ehd1b, mmp14b, aldh1a2, loxl3b, tek, prdm5, wt1b, adgra2
